Organism: Homo sapiens
Source: Enrichr library HuBMAP ASCT plus B augmented w RNAseq Coexpression
Set type: marker genes of a cell type
Resource: https://hubmapconsortium.github.io/ccf-asct-reporter/

Genes (99):
ACAP1, ARHGAP30, ARHGAP9, BLK, BTK, BTLA, CD180, CD19, CD22, CD37, CD48, CD52, CD53, CD79A, CD79B, CLEC17A, CYTIP, FCER2, FCRL1, FCRL2, FCRL3, FGD2, FGR, IGHA1, IGHA2,
IGHD, IGHG1, IGHG2, IGHG3, IGHM, IGHV1-69-2, IGHV3-21, IGHV3-23, IGHV3-33, IGHV3-7, IGHV4-34, IGHV4-59, IGHV5-51, IGHV5-78, IGKC, IGKV1-5, IGKV2-30, IGKV3-11, IGKV3-15, IGKV3-20, IGKV4-1, IGLC1, IGLC2, IGLC3, IGLL5,
IGLV1-40, IGLV1-44, IGLV1-47, IGLV2-11, IGLV3-1, IGLV3-19, IGLV3-21, IGLV6-57, IKZF3, IL2RG, ITGAL, JCHAIN, LILRA4, LILRB1, LILRB2, LTB, LY86, MAP4K1, MS4A1, MYO1G, MZB1, NAPSB, NCF1, NCF1B, NCF1C,
NCF4, P2RY10, PAX5, PLEK, PNOC, PTPRCAP, RASAL3, S1PR4, SASH3, SELL, SIT1, SLAMF1, SLAMF6, SNX20, SPIB, STAP1, TAGAP, TBC1D10C, TBX21, TCL1A, TLR10, TRAF3IP3, WAS, WDFY4

Gene list: Precursor B Cell (Pre B Cell) (id:518)
